Kinase: VRK1 (VRK serine/threonine kinase 1)
Species: Homo sapiens
Database: KEA3, Cheng.KSIN library
Content: kinase-substrate interactions compiled by Cheng and colleagues

Substrates (13):
BANF1, JUN, NEUROD1, XRCC1, NFATC4, ATF2, HSFX1, CSRP3, TP53, AIRE, MYRF, H3C1, TOX
